Organism: Candida albicans SC5314
Source: Gene Ontology annotations
Aspect: biological process
Evidence codes: IEA electronic annotation

Genes annotated directly (1):
- CAALFM_C604110WA (aspartate/glutamate transporter): acts upstream of or within, IEA

GO term: L-glutamate transmembrane import into vacuole
The directed movement of L-glutamate into the vacuole across the vacuolar membrane.
Identifier: GO:0090515
Parent terms: is a L-glutamate transmembrane transport; is a glutamate transmembrane import into vacuole
